Organism: Xenopus laevis
Source: Alliance of Genome Resources disease annotations
Evidence codes: IEA electronic annotation

Associated genes (2):
- wfs1.L (Wolfram syndrome 1 (wolframin) L homeolog): implicated via orthology, IEA based on WFS1 (Hsa)
- wfs1.S (Wolfram syndrome 1 (wolframin) S homeolog): implicated via orthology, IEA based on WFS1 (Hsa)

Disease: autosomal dominant nonsyndromic deafness 6
An autosomal dominant nonsyndromic deafness that is characterized by prelingual onset and low frequency progressive hearing loss and has material basis in mutation in the WFS1 gene on chromosome 4p16.
Identifier: DOID:0110584
Synonyms: autosomal dominant deafness 6; AUTOSOMAL DOMINANT NONSYNDROMIC HEARING LOSS 6; Deafness, Autosomal Dominant 14; Deafness, Autosomal Dominant 38; DFNA14; DFNA38
Parent terms: is a autosomal dominant nonsyndromic deafness
